SMAD9 (SMAD family member 9)
Homo sapiens, ChIP-Atlas target genes

Method: ChIP-seq peaks within 5 kb of the transcription start site, averaged over public experiments; at most 1,000 genes are listed

Genes ranked by mean peak score (1000):
NPAS4, XKR7, IQSEC3, INSM2, FRG2C, MTRNR2L1, LIN28A, NKX1-1, HTR5A, FAM24A, MTRNR2L2, MSH3, DHFR, DUX4, CELSR3, KCNH7, RAB37, FRG2, CPLX2, RANBP3, GLRA1, CHGB, L1CAM, MTRNR2L8, SNAP25,
BARHL1, DLGAP3, EPHA10, SMIM17, LEMD3, RTBDN, SLC7A6OS, PRMT7, KDM3A, MAPK8IP2, SST, PIK3R3, GDAP1L1, GCFC2, CDIP1, LHFPL5, SLC12A5, SIGLEC10, PTPRS, RNF130, CNOT3, COL23A1, HEMK2, CTDSPL, HES3,
AATF, TRIM44, CCDC92B, H4C12, EVI5, CCDC200, HBQ1, HBA1, SLC39A3, KATNA1, MARCHF4, UNC80, CPQ, CHRM4, RFC1, CYB5R4, OPRL1, LKAAEAR1, STK25, HDAC2, KLF11, HES6, VGF, NOC3L, USP14,
ODC1, CEP295, SAYSD1, NPPB, IPMK, CISD1, E2F6, NTSR2, RNF103-CHMP3, RMND5A, MYT1, ANKRD36, POLR2J3, STX16, PMVK, KAT5, SNRPB2, SLC25A10, AIP, CERS6, NSUN5, PMS2, ANK1, AIMP2, ZFYVE27,
WDR36, METTL15, KIF18A, SCGN, OGDHL, RBM28, EPM2A, SPOP, DIABLO, STMN3, RTEL1, HECTD1, VRK2, TCFL5, HDAC4, STAT3, GRM1, DNAJC6, DDX1, LMCD1, TIGD1, EIF4E2, RAD50, FMNL3, CNPY3,
ANKRD36C, MED31, C17orf100, SLC25A21, DPY19L4, ABCA3, SLBP, TMEM106B, MSL2, LCLAT1, UBE2Q1, HPCA, CCNL1, DHRS4L2, CNTRL, C5, VPS29, RAD9B, ENOSF1, PLEKHM3, LOC102724652, CRYAA, ZPBP2, IKZF3, EFCAB13,
CEMIP, MFF, TRIP4, TK2, FANCL, CKLF-CMTM1, CKLF, TM9SF1, DHX40, DTD2, THUMPD2, SNRPB, MTF2, NME6, HEXD, USP30, SVOP, SSTR5, PSMA1, PDE3B, UTP11, USP37, MRPL44, CNOT9, SCFD1,
HEATR5A, CMTR2, NDUFAF5, ESF1, DCLRE1C, THUMPD3, TOMM34, ESAM, DHDDS, CCDC83, SRRM3, RPL31, EBAG9, TMEM186, PMM2, LACC1, CCDC122, H3-3B, ZCCHC7, PTPRN, LTV1, KCNK12, PGRMC2, TASOR, TUBA1B,
H4C11, LAMTOR5, POLE4, PCNA, MRPL39, PIGF, OR2T1, FN3K, CRIPT, WTAP, SOD2, GTF3C3, ITPRID2, MRPL3, SPAG4, RBM12, CPNE1, RBL1, LDHA, EIF3B, C7orf25, TSEN54, CASKIN2, RANBP2, TSLIG3B,
NBPF1, C10orf88, HINFP, USP40, CHGA, XRN2, GJA10, HBS1L, EXOSC6, FUS, NOL7, SRSF6, RSPH3, KAAG1, DCDC2, MRPL17, TBC1D19, HHATL, FAAP20, LRP2BP, ANKRD37, TMX3, H4C15, H4C14, CCDC102B,
SPATA25, NRSN1, NEURL2, DDX56, CTSA, PRRT2, PEDS1-UBE2V1, PEDS1, MAZ, SRP19, MIA2, LOC112694756, RPL37A, PHF3, MMP24, MTMR2, CHRNB2, ABCC6, ANKRD36B, SCRT2, PTDSS1, NOL10, MTERF3, MRPL19, MARCHF7,
DNAJC10, NEUROD1, MORN2, DHX57, C15orf61, AP3S1, RPIA, TUBGCP3, LTB4R, CIDEB, USP17L5, USP17L30, USP17L29, USP17L28, USP17L27, USP17L26, USP17L25, USP17L24, TOB1, RBM45, PDE11A, H1-2, TRDMT1, RAD9A, LDAH,
CDK5R2, WDR74, MTHFD2, ATP5F1E, STT3B, RABGGTA, PIK3IP1, SCAPER, MRPL21, IGHMBP2, XKR9, SLC39A1, LACTB2, CREB3L4, WASHC4, VPS16, RPS6, PRKDC, PCED1A, MCM4, CPPED1, MXD1, PPP1R3C, C14orf93, SP5,
NAT10, DCPS, COCH, PTMA, OXA1L, PROCR, AKAP10, CFDP1, TENT4A, SPAAR, SF3A3, GEMIN2, CRBN, ACTL6B, AAR2, PGBD5, SLC3A2, CDK5RAP3, UNG, TCAIM, RAE1, ALKBH2, WDR89, SLC7A7, PPY,
POLR3E, LRRC59, FANCD2, FAM177A1, AARS2, PSME3, NDUFS3, KBTBD4, COG7, RBM7, ESCO1, C11orf71, CYP21A2, ZNF286A, GET4, LUC7L, GID8, DIDO1, RNF187, NANP, FAM227B, DTWD1, CCDC107, NR1D1, ABCB6,
TMEM181, SCAMP5, RMND1, GCA, DNAJC11, DCPH1, GPN1, CCDC121, TANK, PTP4A2, SCAF11, LARP1, INTS12, GSTCD, ENO1, C6orf136, ZC3H6, SOS1, IPO4, TBC1D13, SMC3, SUGCT, MPLKIP, IFNAR1, PCDH8,
MAP2K2, LRP6, NUP62, LINGO1, IL4I1, HMGA1, DCP1A, ATF5, ADCY4, SPTSSA, PRR3, NOB1, NAA20, H4C2, H3C2, GNL1, CTF1, BCL7C, THNSL1, MAPK8, EIF4A3, SCGB1D2, MLH3, DDX18, TRAPPC6B,
PNN, PC, NHLRC1, GRM2, RASSF1, CTR9, CDCA7, SUPT3H, LRIF1, HSPE1-MOB4, HSPE1, HSPD1, CKAP5, PBX3, UTS2R, TAMM41, RRP15, PEX3, FGFBP3, ARL6IP1, ADAT2, VWC2L, NID1, DOCK6, TRIM67,
PSMD14, PNPT1, IMMP1L, GRIA2, ELP4, ZNF501, NCOA3, IARS1, NUP160, MLXIP, CDC16, TOLLIP, RXRA, NREP, ELOVL3, AP3B2, PIKFYVE, NUBP1, GOPC, PDE4C, CABP7, ZNF84, ZFP1, URGCP, UBE2D4,
SRP54, L2HGDH, DMAC2L, DLL3, CUL5, SPHK1, SLC9B1, OSBPL8, HELB, GMCL1, CDK5RAP1, AKAP11, TRIM8, MAT2A, ZMYND10, SRSF1, RETSAT, PMS1, PARD6A, ORMDL1, NPRL2, MED23, GPR158, FAT4, CYB561D2,
ACD, ZKSCAN8, MIPOL1, HAAO, G2E3, FTCDNL1, CLVS1, C14orf119, ACIN1, TBCB, RNASEH1, POLR2I, OVOL3, KANSL3, FER1L5, CEP126, KICS2, ANGPTL5, SHOX2, RSRC1, ZNG1E, ZNG1C, BPHL, ZSCAN9, DBI,
C2orf76, ALCAM, MLLT1, LIMS1, TRMT6, RUNDC3A, MRPS35, MCM8, COPS6, PAQR4, KREMEN2, KBTBD3, APMAP, AGPS, AASDHPPT, SLC18A3, PBLD, MEIS1, HNRNPH3, HEATR3, GOLGA8A, CHAT, ZSWIM7, UFSP1, TTC19,
TRMT11, TINF2, SUGP2, OXSM, NGLY1, MSH5, MRPL35, MRPL16, IMMT, GRM4, CLIC1, ARMC6, ACHE, ROMO1, NFS1, NDUFAF1, MOB4, CTNNA2, CRNKL1, CFAP61, XTBD1, AP3S2, SNTG1, RPS27A, NBEAL1,
CLHC1, ATR, ACAD9, ZNF219, MRI1, CD274, TTI2, TAF10, PDE6D, NUDT4, COQ8A, COPS7B, ZNF2, RRP1B, RNF103, POGK, NET1, HSF2BP, CC2D1A, BRME1, UBAP2L, MTCL3, LTAP1, PALB2, NABP1,
DCTN5, SEC23A, PIMREG, MPHOSPH10, MCEE, HNRNPH1, DTX2, BRMS1L, TMEM18, RAB3GAP2, PDE7A, LOC100287896, LIPT2, KHDRBS1, ASCC3, ANAPC10, ABCE1, PLIN5, HPS5, GTF2H1, ELOVL1, ZNF780B, PSMD7, PHF1, MPHOSPH6,
JRKL, ITGB3BP, GMNN, EFCAB7, DHRS2, COMMD1, CCT4, CCDC82, C16orf46, ZNF843, ZC3H8, WDR43, TTLL4, TTI1, RPRD1B, RABL2B, PAAF1, FBXO33, COA4, VTA1, THOC3, SOWAHC, SMAD2, SHQ1, SEPTIN10,
SEC24A, PYGB, NMBR, CEBPZ, CDKN2C, AFG2A, SC5D, RPP38, NUDT6, HNF4G, ESYT3, CTDP1, CCDC116, TAB1, RETREG2, IMPDH2, CNPPD1, ATG7, ZC3H15, TOP3B, SLC38A1, HNRNPC, EEF1AKMT1, CCDC59, WASHC1,
IFT56, PSMF1, MVD, CTNNB1, COA1, CD320, ZNF202, RPL15, NKIRAS1, KIF27, HSD17B1, CIMIP6, ARPP19, ZNFX1, RPL5, PCNX4, OSGEP, NADK2, EPB41L4B, DCAF10, APEX1, SERF1B, SERF1A, RNMT, PGP,
PCID2, MMAA, MIS18BP1, GATAD2A, MIMS1, CUL4A, RIMOC1, BRICD5, THUMPD1, SLC7A5, RNF146, PRPSAP1, PET117, MRPL27, MARCHF8, LBP, KAT14, EME1, CRH, TSG101, STX18, STARD7, NOP2, HHIPL1, HEATR1,
FBXL17, DHRS4L1, CLN5, CLK1, CCDC85C, ZNF425, ZNF398, WDR48, UCKL1, SLC25A36, SEC61G, SDCBP, SCN11A, POLR1H, GOLGA5, FBXO4, EEF1AKMT2, EAPP, DDX19B, CWC25, ATXN2L, RRN3, PPT1, NPM1, KIZ,
KIAA1958, ISM1, DUSP28, DCUN1D5, DCP1B, CHFR, HSDL2-AS1, ANKMY1, ANKEF1, ZFR, WDR41, TOMM5, STIP1, SLC36A4, PPME1, NSRP1, NHEJ1, GAS2L3, CPNE4, C2CD3, ACSF3, TTPAL, TRA2B, SLC37A4, PTPRA,
PPP4R3B, NFIX, HSD17B12, EIF4G2, CD302, TMEM223, TMEM179B, TEX14, RAMAC, RAD51C, PHOSPHO2, DHRS4, DGAT2, CHEK1, CFAP210, AHI1, TMEM101, TBC1D15, SCLT1, RIOK2, PCF11, MOCS2, C4orf33, BMS1, ACAP2,
USP47, TNPO1, TEX46, REXO2, KDM1A, HNRNPF, GINS1, DUS1L, TNXB, THAP5, SPAG16, SNRPD1, SF3B6, RIF1, PBRM1, MATN1, GNL3, FAM228B, DNAJB9, CENPA, C4B_2, C4B, ASNSD1, ASDURF, AKTIP,
AHR, ZER1, IFT70B, TPR, SMIM26, SLC35F5, ODR4, NFU1, NAV2, MLH1, LSM12, G6PC3, EPM2AIP1, DUS2, DDX28, CZIB, CCDC34, CALM2, TOB2, TBC1D32, SLC25A28, SF3B5, PSMD12, L3HYPDH, JKAMP,
ICE2, CIAO3, CEP192, ASNS, ZCCHC9, TMEM116, STAU1, SLX4IP, SF3A2, SEH1L, RPS7, RPLP1, PLEKHJ1, MKKS, MAGOHB, LMAN1, KLHL9, HUS1, H4C3, H1-6, FBXO48, EXD1, ERP29, DDX27, CHP1,
C6orf62, APLF, SMPDL3A, SFI1, SERINC3, POLM, NUCLEOLIN, MGA, EIF2S2, ZNG1F, CAT, ZFHX2, ZBED8, THTPA, NPIPB6, MBIP, GPR6, FAAH, PPP1R3D, PPM1D, OSGEPL1, NCK1, FAM217B, ZNG1B, ANO10,
ABHD5, SCAND3, TGFBRAP1, SGF29, PRMT2, PLAA, IFT74, FAM149B1, EMC2, ECD, CSE1L, UBE2E3, SLC25A13, SEC31A, RALGAPA1, PRKAR1A, NDUFA12, KRR1, KNOP1, IQCK, IFT88, HEXA, CHORDC1, C5orf24, ZNF248,
UBE2D3, PLS1, LRRC61, KANSL1L, JAM3, IDH3B, GOSR1, DBP, CISD2, ARK2N, ATP5MC2, ACTR3C, WDR35, PUM2, PGGT1B, GALK2, FRG1, TMA16, TDRKH, SULT6B1, SDHAF3, SCAND1, RIOK1, MDP1, H2AC4,
CHMP4A, CEP162, CEBPZOS, CAGE1, ANAPC1, ACYP2, ZNF451, TRAF6, RAG1, PPAT, PEBP1, PAICS, NUP54, NAGK, POFUT3, CCDC43, BUD13, VPS52, TTC17, TRAK2, TOP1, FASTKD4, STRADB, STK4, RPS18,
PRPF38B, NXF1, FEM1B, FAN1, FAM162A, CCDC66, MIX23, B3GALT4, ATXN7L3B, ARHGAP5, TMEM230, SKA3, RPS3, RCCD1, PDHB, PABPN1, NOTCH2NLA, MTIF2, MRPL57, LYPLAL1, H2AX, ERCC6, BTF3, ZNF337, ZNF214
